# porencephaly

Organism: Caenorhabditis elegans
Source: Alliance of Genome Resources disease annotations
Evidence codes: IEA electronic annotation

A brain disease that is characterized by encephalomalacia and cystic brain lesions.

Associated genes (2):
- emb-9 (Collagen alpha-1(IV) chain): implicated via orthology, IEA based on Col4a1 (Mmu)
- let-2 (Collagen alpha-2(IV) chain): implicated via orthology, IEA based on COL4A2 (Hsa)

Identifier: DOID:0060263
Synonyms: ADT1P; congenital porencephaly; developmental porencephaly; encephaloclastic porencephaly; familial porencephalic white matter disease; Familial Porencephaly
Parent terms: is a microcephaly; is a Malformations of Cortical Development, Group III
Child terms with annotated genes: autosomal dominant brain small vessel disease 2A (1)
